Organism: Mus musculus (genes given as human orthologs)
Source: Harmonizome dataset MPO Gene-Phenotype Associations
Set type: phenotype
Association: gene-phenotype associations from phenotyping studies of knockout mice
Measurement: association by various assays depending on phenotype

Genes (64):
FLT3LG, S1PR5, TBX21, ZEB1, TRDMT1, LEP, NFKB1, TUSC2, STAT5A, ENTPD1, SETMAR, DKK3, CXCR4, ACP2, APC, IFNAR1, CHRNA9, CARD11, TMEM127, FLT3, IFNAR2, ID2, MMP12, IFNE, EBI3,
KDM4C, EOMES, OTUB2, ZBTB1, KMT2E, WAS, AIM2, JAK3, ETS1, NCR1, IL15, NPC2, CCR5, NLK, NIPAL3, S1PR1, HBP1, CLK1, ATF2, STAT5B, RORC, LTA, NFIL3, PRKDC, IKZF1,
GIMAP1-GIMAP5, ASNS, IL2RG, TOX, IL15RA, GSE1, TCF3, CX3CR1, IL6, TXNIP, ELF4, SEPTIN8, PYCARD, IRF1

Gene set: decreased nk cell number
reduction in the number of lymphocytes that can spontaneously kill a variety of target cells without prior antigenic activation via germline encoded activation receptors, and also regulate immune responses via cytokine release and direct contact with other cells (Mammalian Phenotype Ontology, MP_0008045)
Link: http://www.informatics.jax.org/searches/Phat.cgi?id=MP:0008045
